gamete generation
Xenopus laevis, Gene Ontology annotations

The generation and maintenance of gametes in a multicellular organism. A gamete is a haploid reproductive cell.

Identifier: GO:0007276
Parent terms: is a multicellular organismal reproductive process; part of sexual reproduction
Child terms with annotated genes: germ cell development (32); female gamete generation (20); primordial germ cell migration (4); male gamete generation (43)
Aspect: biological process
Evidence codes: IEA electronic annotation

Genes annotated directly (3):
- spata22.L (spermatogenesis associated 22 L homeolog): acts upstream of or within, IEA
- spin1.L (spindlin 1 L homeolog): acts upstream of or within, IEA
- spin1.S (spindlin 1 S homeolog): acts upstream of or within, IEA

Further genes annotated to more specific terms (66):
- zar1l.S (zygote arrest 1 like S homeolog)
- spata6l.L (spermatogenesis associated 6-like L homeolog)
- dazl.L (deleted in azoospermia-like L homeolog)
- cfap44.L (cilia and flagella associated protein 44 L homeolog)
- dnah12.L (dynein, axonemal, heavy chain 12 L homeolog)
- psme4.L (proteasome activator subunit 4 L homeolog)
- zar1.S (zygote arrest 1 S homeolog)
- cftr.L (cystic fibrosis transmembrane conductance regulator L homeolog)
- bag6.S (BAG cochaperone 6 S homeolog)
- rnf8.L (ring finger protein 8, E3 ubiquitin protein ligase L homeolog)
- mybl1.L (MYB proto-oncogene like 1 L homeolog)
- pgat.L (Primordial germ cell-associated transcript protein L homeolog)
- tdrp.S (testis development related protein S homeolog)
- dmc1.L (DNA meiotic recombinase 1 L homeolog)
- adad1.L (adenosine deaminase domain containing 1 L homeolog)
- cdyl.L (chromodomain Y like L homeolog)
- zar1l.L (zygote arrest 1 like L homeolog)
- xrn2.L (5'-3' exoribonuclease 2 L homeolog)
- prmt7.L (protein arginine methyltransferase 7 L homeolog)
- jag2.L (jagged 2 L homeolog)
- spdyc.S (speedy/RINGO cell cycle regulator family member C S homeolog)
- tdrd5.L (tudor domain containing 5 L homeolog)
- cxcr4.L (C-X-C motif chemokine receptor 4 L homeolog)
- ddx4.L (DEAD-box helicase 4 L homeolog)
- tdrd7.L (tudor domain containing 7 L homeolog)
- mov10l1.L (Mov10 like RNA helicase 1 L homeolog)
- rnf8.S (ring finger protein 8, E3 ubiquitin protein ligase S homeolog)
- tdrd9.L (tudor domain containing 9 L homeolog)
- alkbh5.L (alkB homolog 5, RNA demethylase L homeolog)
- zar1l2.S (zygote arrest 1 like 2 S homeolog)
- mea1.S (male-enhanced antigen 1 S homeolog)
- mettl14.L (methyltransferase 14, N6-adenosine-methyltransferase non-catalytic subunit L homeolog)
- pld6.S (phospholipase D family member 6 S homeolog)
- ndc80.S (NDC80 kinetochore complex component S homeolog)
- nme5.L (NME/NM23 family member 5 L homeolog)
- tdrp.L (testis development related protein L homeolog)
- cdyl.S (chromodomain Y like S homeolog)
- dcaf13.L (DDB1 and CUL4 associated factor 13 L homeolog)
- dnd1.L (DND microRNA-mediated repression inhibitor 1 L homeolog)
- igf1r.S (insulin like growth factor 1 receptor S homeolog)
- dcaf13.S (DDB1 and CUL4 associated factor 13 S homeolog)
- cxcr4.S (C-X-C motif chemokine receptor 4 S homeolog)
- lgr4.S (leucine-rich repeat containing G protein-coupled receptor 4 S homeolog)
- gmcl1.L (germ cell-less, spermatogenesis associated 1 L homeolog)
- stk33.S (serine/threonine kinase 33 S homeolog)
- ift20.L (intraflagellar transport 20 L homeolog)
- katnal1.S (katanin p60 subunit A-like 1 S homeolog)
- cibar1.S (CBY1 interacting BAR domain containing 1 S homeolog)
- cibar1.L (CBY1 interacting BAR domain containing 1 L homeolog)
- dnali1.S (dynein axonemal light intermediate chain 1 S homeolog)
- bag6.L (BAG cochaperone 6 L homeolog)
- fxr1.L (FMR1 autosomal homolog 1 L homeolog)
- ift20.S (intraflagellar transport 20 S homeolog)
- stk10.S (serine/threonine kinase 10 S homeolog)
- hormad1.S (HORMA domain containing 1 S homeolog)
- fxr1.S (FMR1 autosomal homolog 1 S homeolog)
- katnal1.L (katanin p60 subunit A-like 1 L homeolog)
- mea1.L (male-enhanced antigen 1 L homeolog)
- jag2.S (jagged 2 S homeolog)
- spdyc.L (speedy/RINGO cell cycle regulator family member C L homeolog)
- ndc80.L (NDC80 kinetochore complex component L homeolog)
- grb2.S (growth factor receptor bound protein 2 S homeolog)
- yif1b.L (Yip1 interacting factor homolog B, membrane trafficking protein L homeolog)
- grip2.L (glutamate receptor interacting protein 2 L homeolog)
- plk1.S (polo like kinase 1 S homeolog)
- grb2.L (growth factor receptor bound protein 2 L homeolog)
